Set: RNPC3
Species: Homo sapiens
Database: Harmonizome dataset Pathway Commons Protein-Protein Interactions
Description: RNA-binding region (RNP1, RRM) containing 3. Two types of spliceosomes catalyze splicing of pre-mRNAs. The major U2-type spliceosome is found in all eukaryotes and removes U2-type introns, which represent more than 99% of pre-mRNA introns. The minor U12-type spliceosome is found in some eukaryotes and removes U12-type introns, which are rare and have distinct splice consensus signals. The U12-type spliceosome consists of several small nuclear RNAs and associated proteins. This gene encodes a 65K protein that is a component of the U12-type spliceosome. This protein contains two RNA recognition motifs (RRMs), suggesting that it may contact one of the small nuclear RNAs of the minor spliceosome. [provided by RefSeq, Jul 2008] (NCBI Entrez Gene Database, 55599)
Link: http://www.ncbi.nlm.nih.gov/gene/55599
Set type: interacting protein
Association: protein-protein associations from low-throughput or high-throughput protein-protein interaction data
Measurement: association by data aggregation

Genes (280):
HOXC8 RPS27 MAP7D2 HNRNPF RBFOX2 ESS2 RBMS1 RAC3 IQGAP3 ARL1 XIRP1 DNAJA2 TUBB ACTR1A C1orf35 HOXC9 DIAPH3 HNRNPH1 THOC2 BCAS2 XPO5 MKI67 LENG1 SACS NARF
RAB1A CDC14A HSD17B4 BANF1 TNPO2 RPRD1A ANAPC10 PRPF19 XRCC5 TP53 TUBA1C SACK1D MAGOH SNRPA GSTP1 DNAJC9 COA5 HMGB1 CELF1 TF RPS4X BACH1 PHF5A SRI CNOT12
GCN1 FRG1 PRNP PTBP2 FLYWCH1 CEP55 PLEC ASF1A OGT SRP19 MAP2 RAB8B TIMM44 RPL38 RCBTB1 RAE1 RPS10 MED30 FYTTD1 MSH6 HSPA1B RBM39 WDR48 CSNK1D SCN3A
GSK3B CSE1L AXIN1 TOPBP1 YWHAH RPS28 CFL1 SUPT16H KLHL40 SEPTIN9 IQCB1 LSM2 LAGE3 CLASP1 ABL1 H1-4 TAF15 UPF2 RAB10 TENT4A RBM4 CROCC CELF2 HLTF RALY
SUGP2 APP MYL12A RER1 TNRC6C KLF16 NUP155 CLASP2 CDK19 SMARCA5 MARCKS MAZ GNL3L SSBP1 CSNK1A1 LSM14A DES FIS1 IPO5 TMEM33 RPL11 MYL6 SKA3 APC ANXA2
HERC1 PLS3 ARL8B HNRNPA1 HMMR XRCC6 SRRM1 GFAP NCOR1 FLII LDHB PRC1 HIRA AIMP2 H1-3 SNRNP35 MSX1 SEC16A SACK1H PPIH FAM110B TCF20 RPL35A NOL8 RAB23
ARHGEF17 ADGRV1 CSNK1E MATR3 CDK2 GTSE1 SNAP29 XPC PRMT1 HOXB9 COX5B RPL30 WDR41 LARS1 VIPAS39 TXN BCL7C CAMSAP3 CHAF1A DYNLL2 VPS33B ELAVL1 PRPF3 GRIA4 CCNT1
HSPB1 PCMTD2 TUBA1A SF3A1 CCDC59 ZNF768 PTBP3 TRIM21 TERF2 TIA1 STIP1 EIF4G2 OTUD4 BBS9 SETX ARCN1 HSP90AA1 MYH10 TFCP2 MED8 RPS7 CDC23 TRIM33 SMARCB1 SF3B2
CPSF6 CTPS1 TRIP11 HEY1 UPF1 PPIL1 ZMAT5 CDC42EP1 PTBP1 RPS3A CTNNA1 SERPINE1 CAMSAP2 PUF60 MSANTD4 SNRNP48 TMPO CCDC77 DAZAP1 SEC24B ARHGEF2 NEFM RPS11 NACA YIPF1
TMTC2 TNPO1 HNRNPUL1 YKT6 VAT1 ERI2 GIPC1 SF3B1 UNC45A COL1A1 HIKESHI AP3B1 XPO1 TEX15 ASH2L IER3IP1 SSRP1 CAD POLR2A HOXA9 RPS19BP1 PDCD7 MYBBP1A RRP36 CDC42
CDK17 TMED10 PIMREG RPS14 TARDBP BET1 RB1CC1 RABAC1 NUP50 SF3B5 ENKD1 PUM1 LRRFIP2 CTNNB1 PRPF31 SNX3 PCM1 MZT2B FIP1L1 SMAD2 ALYREF PDCD6 SNRPE CUL2 GATAD2A
RAN MYH2 MARK2 CPSF1 RBM14
